# spondyloepiphyseal dysplasia

Organism: Homo sapiens
Source: Harmonizome dataset HPO Gene-Disease Associations
Set type: phenotype
Association: gene-phenotype associations by mapping disease genes to disease phenotypes
Measurement: association by data aggregation

A spondyloepimetaphyseal dysplasia that is characterized by short stature of prenatal onset, joint dislocations (knees, hips, radial heads), club feet, and limitation of range of motion that can involve all large joints. (Human Disease Ontology, DOID_0050813)

Genes (7):
ACAN CHST3 COL11A1 COL2A1 SMARCAL1 TRAPPC2 TRPV4

Link: http://compbio.charite.de/hpoweb/showterm?id=HP:0002655
